# ESCRT I complex

Organism: Mus musculus
Source: Gene Ontology annotations
Aspect: cellular component
Evidence codes: IBA biological aspect of ancestor; IEA electronic annotation; IMP mutant phenotype; ISO sequence orthology; ISS sequence or structural similarity; NAS non-traceable author statement

An endosomal sorting complex required for transport. It consists of the class E vacuolar protein sorting (Vps) proteins and interacts with ubiquitinated cargoes.

Genes annotated directly (8):
- Diaph3 (diaphanous related formin 3): part of, IMP PMID:33036023
- Mvb12a (multivesicular body subunit 12A): part of, IEA; IBA; ISO
- Mvb12b (multivesicular body subunit 12B): part of, IBA; IEA; ISO
- Tsg101 (tumor susceptibility gene 101): part of, NAS PMID:25392495; ISS; IBA; IEA; 1 more
- Ubap1 (ubiquitin-associated protein 1): part of, IEA; ISS; IBA; ISO
- Ubap1l (ubiquitin-associated protein 1-like): part of, IEA; IBA
- Uevld (UEV and lactate/malate dehyrogenase domains): part of, IBA
- Vps28 (vacuolar protein sorting 28): part of, IEA; ISS; IBA; ISO

Genes annotated directly: part of, ISS; IBA; IEA; ISO (4):
- Vps37d (vacuolar protein sorting 37D)
- Vps37c (vacuolar protein sorting 37C)
- Vps37a (vacuolar protein sorting 37A)
- Vps37b (vacuolar protein sorting 37B)

Identifier: GO:0000813
Parent terms: is a ESCRT complex; is a membrane protein complex; part of endosome membrane
